Organism: Homo sapiens
Source: DIANA-TarBase v9

Targets supported by HITS-CLIP (563):
AARS1, ABAT, ABHD2, ABI1, ABR, ACSL3, ACTR3, ADAR, AFDN, AFF3, AFF4, AGPAT4, AHCTF1, AIFM1, AKT3, ALS2, AMFR, ANK3, ANKHD1, ANKHD1-EIF4EBP3, ANKRD28, ANPEP, AP1S2, APC, APPBP2,
ARAF, ARF6, ARFGAP3, ARHGAP19, ARHGAP19-SLIT1, ARHGAP35, ARHGAP5, ARHGEF12, ARIH1, ARIH2, ARMCX3, ARPC4-TTLL3, ARRDC3, ASTN1, ASXL3, ATF2, ATG4C, ATN1, ATP11A, ATP13A2, ATP1A1, ATP2B1, ATP4A, ATP5F1A, ATP6AP1,
ATP6V0E2, ATP6V1B2, ATP6V1G2-DDX39B, ATP9A, ATRX, BAG6, BAZ1B, BAZ2A, BCAM, BCAT1, BCL6, BCR, BEX2, BEX3, BICC1, BIRC6, BLTP2, BORCS5, BRD10, BRD8, BTAF1, BTBD7, BZW1, C6orf62, CALM2,
CAMK2G, CAMKK2, CAMSAP1, CANT1, CAP1, CARF, CASC3, CASD1, CASK, CCDC88A, CCKBR, CCT7, CDC42, CDC42BPA, CDH13, CDKL2, CEBPZ, CECR2, CELSR2, CEP85, CHAF1B, CHD1L, CHD2, CHD3, CHUK,
CLINT1, CMTM4, CNBP, CNOT1, CNOT6L, CNOT9, COG3, COG5, COL5A2, COPA, COPB1, CPEB2, CPEB4, CREBRF, CSNK2A3, CSPP1, CTAGE15, CTAGE6, CTCF, CTSB, CXCR4, CYCS, CYFIP2, DAD1, DAG1,
DAZAP1, DCX, DDX39B, DDX59, DEK, DENND4B, DEPDC1B, DERL1, DICER1, DIS3L, DLAT, DLG5, DLGAP1, DNM1, DOCK5, DOCK6, DOCK7, DOT1L, DPYSL2, DYNC1H1, DYRK2, DZIP3, E2F3, ECT2, EDA,
EEIG1, EFTUD2, EIF2AK4, EIF2B1, EIF3J, EIF3L, ELOVL6, ELP2, EMC2, EMC6, ENAH, ENSG00000261611, ENSG00000266086, ENSG00000267618, ENSG00000273734, ENSG00000284461, ENSG00000285130, ENSG00000285897, ENSG00000288637, ENSG00000288674, ENSG00000289694, EPS15L1, EPS8, ERBIN, ERH,
ESRP1, EXOSC5, EXT2, EZH2, FAM120A, FAM120C, FAM199X, FAT4, FBXL17, FBXL5, FBXO32, FGFR1OP2, FLRT3, FMNL2, FN1, FOXG1, FOXN3, FOXO3, FOXO3B, FRRS1L, FZR1, G3BP2, GABRG2, GAN, GARNL3,
GATAD2A, GATAD2B, GFM1, GID4, GIGYF1, GIGYF2, GLIS2, GOLGB1, GSPT1, GSS, GTF2A1, GTF2E2, GTF2I, GTF3C1, H4C5, HACD2, HADHB, HDGFL2, HDIP1, HEATR1, HEATR6, HECA, HECTD4, HERC1, HIP1,
HIPK3, HIVEP2, HLA-DPA1, HM13, HNRNPA3, HNRNPC, HOMEZ, HSPA13, HSPA9, HSPH1, ID2, ILRUN, INTS1, IPO9, IRF2BPL, ISCA1, ITPRID2, JAG1, JAK1, JAK2, KAT14, KAT6B, KCMF1, KCNQ2, KDM3B,
KDR, KIAA1958, KIF11, KIF4A, KIF5A, KLF12, KLF9, KLHL2, KMT2A, KMT2C, KPNA4, LAMB2, LARP1, LATS1, LATS2, LCOR, LDHA, LIMCH1, LMCD1, LNX2, LOC128125822, LPP, LRPPRC, LSM14A, LTAP1,
LTBP4, MACROH2A1, MAML3, MAP1B, MAP2K4, MAP3K1, MAP3K7, MAPK1, MARCHF6, MARCKS, MARF1, MARK1, MARK2, MARS1, MAST4, MAT2A, MATR3, MCM7, MCTP2, MDM2, MED13, MED13L, MEF2C, MEIS1, MET,
MIMS2, MMP16, MOGS, MOSPD2, MRC2, MRPL47, MRTFB, MSH2, MSI2, MTDH, MTOR, MYH9, MYO10, MYORG, MYT1L, NADK2, NAMPT, NBEA, NBEAL1, NCAM2, NCBP3, NCKAP1, NCOA6, NCOR1, NDST1,
NECAB1, NEFM, NEO1, NF1, NFATC3, NHSL2, NIPBL, NKAIN2, NOL4L, NOVA1, NOVA2, NPNT, NPTN, NRDC, NRIP1, NUCB2, NUP133, NUP153, NUP205, NUP37, OCRL, OSBPL9, OTUD3, PANK2, PARD3,
PCBP2, PCDH19, PCF11, PCM1, PDCD6IP, PER3, PET117, PEX13, PHC3, PIAS3, PICALM, PIK3CA, PIK3R1, PKD1, PKIA, PLCL1, PLEKHH1, PLIN3, POLR2B, POLR3C, POMK, POU2F1, PPP1CB, PPP1R10, PPP1R8,
PPP2CA, PPP2R5C, PPP4R3B, PPTC7, PRICKLE2, PRP4K, PRXL2B, PSAT1, PSD3, PSEN2, PSMC2, PSME3IP1, PTGFRN, PTP4A1, PTPN14, PTPN5, PUM1, PUM2, PXDN, PYCR1, RAB11FIP2, RAB1A, RAB7A, RABGEF1, RAD51D,
RAF1, RAN, RAP1A, RARS1, RASEF, RB1CC1, RBM15B, RBM27, RCAN2, RCC1, REPS1, REV1, RGL1, RHOBTB3, RHOT1, RLF, RNF115, RNF121, RNF34, ROBO1, RPL18A, RPS29, RPS6KA3, RRAGA, RRAGC,
RUFY3, RUNX1T1, S100PBP, SATB2, SCAMP5, SCCPDH, SCMH1, SCN2A, SCUBE2, SCYL2, SDC2, SDK2, SEC23A, SEH1L, SESN1, SET, SETBP1, SEZ6, SF3B2, SHC1, SIX4, SKI, SLC16A1, SLC31A1, SLC35E1,
SLC35F5, SLC6A1, SLC71A2, SLC8A1, SLCO3A1, SMARCAD1, SMARCC1, SMARCC2, SMC1B, SMC5, SMCHD1, SMG1, SND1, SNTB1, SNX19, SOX12, SPCS3, SPEN, SPPL2B, SPTAN1, SPTBN1, SPTLC2, SRRM2, SRSF1, SRSF7,
SSR4, STIL, STK40, STXBP1, SUCO, SUPT4H1, SV2A, SYP, TAF4, TANC2, TAOK1, TATDN1, TCAP, TEKT2, TENT4B, TENT5C, THBS1, THSD7A, TIPARP, TLCD1, TMED10, TMED2, TMEM170B, TMEM184B, TMEM200C,
TMEM33, TMX4, TNKS2, TNRC6B, TOE1, TOR1A, TP53BP1, TP53INP2, TRAF3, TRAK2, TRAPPC1, TRIM2, TRIM33, TRIM56, TRIM71, TRIO, TTC17, TTC7B, UBA1, UBE2E1, UBE2I, UBN2, UBQLN1, UBXN4, UFL1,
UGCG, UNC13B, UNC5D, UNKL, USF2, USP12, USP15, USP24, USP33, UTRN, UVRAG, VARS1, VIM, WDR1, WDR20, WDR47, WNK1, XPNPEP1, XPO4, YEATS2, YEATS4, YES1, YTHDC1, YWHAE, ZBTB10,
ZBTB33, ZBTB39, ZCCHC14, ZCCHC24, ZDHHC2, ZFAND6, ZFC3H1, ZNF23, ZNF451, ZNF462, ZNF609, ZNF780A, ZZZ3

Targets supported by HITS-CLIP, PAR-CLIP (47):
- PRKAA1 (protein kinase AMP-activated catalytic subunit alpha 1)
- ARID1A (AT-rich interaction domain 1A)
- IER5 (immediate early response 5)
- CDK1 (cyclin dependent kinase 1)
- PRPF40A (pre-mRNA processing factor 40A)
- DUSP14 (dual specificity phosphatase 14)
- TOPBP1 (DNA topoisomerase II binding protein 1)
- ZBTB41 (zinc finger and BTB domain containing 41)
- RPRD1A (regulation of nuclear pre-mRNA domain containing 1A)
- UBAP2L (ubiquitin associated protein 2 like)
- VEZF1 (vascular endothelial zinc finger 1)
- PSMA4 (proteasome 20S subunit alpha 4)
- CTDSPL2 (CTD small phosphatase like 2)
- FBXO22 (F-box protein 22)
- LRP6 (LDL receptor related protein 6)
- FLNB (filamin B)
- CLTC (clathrin heavy chain)
- TNPO1 (transportin 1)
- MAK16 (MAK16 homolog)
- ASH1L (ASH1 like histone lysine methyltransferase)
- SGMS1 (sphingomyelin synthase 1)
- WDR44 (WD repeat domain 44)
- HADHA (hydroxyacyl-CoA dehydrogenase trifunctional multienzyme complex subunit alpha)
- GCN1 (GCN1 activator of EIF2AK4)
- WDFY3 (WD repeat and FYVE domain containing 3)
- COPS2 (COP9 signalosome subunit 2)
- CDK13 (cyclin dependent kinase 13)
- OGT (O-linked N-acetylglucosamine (GlcNAc) transferase)
- TMEM248 (transmembrane protein 248)
- KDM6A (lysine demethylase 6A)
- NUFIP2 (nuclear FMR1 interacting protein 2)
- NDUFB9 (NADH:ubiquinone oxidoreductase subunit B9)
- ARPC2 (actin related protein 2/3 complex subunit 2)
- CLUH (CLUH binding protein of NUMT mRNA)
- RMND5A (required for meiotic nuclear division 5 homolog A)
- CREB1 (cAMP responsive element binding protein 1)
- ARPC4 (actin related protein 2/3 complex subunit 4)
- EIF3B (eukaryotic translation initiation factor 3 subunit B)
- SATB1 (SATB homeobox 1)
- FEM1B (fem-1 homolog B)
- RPRD2 (regulation of nuclear pre-mRNA domain containing 2)
- NDC1 (NDC1 transmembrane nucleoporin)
- ANXA7 (annexin A7)
- XRCC5 (X-ray repair cross complementing 5)
- SIN3A (SIN3 transcription regulator family member A)
- BCL2L11 (BCL2 like 11)
- FBXO33 (F-box protein 33)

Targets supported by PAR-CLIP (220):
CHD9, TRIM24, HIST1H3B, PSMC1, PKM, PIWIL1, RAPGEF6, SOX11, SLC35D1, MDFIC, PDCD10, SLC7A5, HLTF, FLOT1, CEP63, SLC6A9, PLAG1, ARPP19, DDHD1, MSH6, TANGO6, TARDBP, GLCCI1, FOXJ2, MT-ND5,
MT-CYB, ARL5B, ZNF586, TAF15, SACS, LRRC58, ST7, GRWD1, LRBA, MTF1, SUZ12, PALS1, FMR1, KMT2E, DCAF13, ZFP36, WDR83OS, MAGED2, PRDM15, SHOC2, GOT2, SUFU, THAP6, RYBP, PER2,
STC2, CHD1, TPD52L2, TNRC6A, RAB5B, ZMYND11, PPP1R18, CCDC91, TFAP4, PPP1CC, PPP2R5A, TPRKB, CSRP1, WAC, SMC4, PRDM4, LCP1, ZNF383, YIPF5, LNPEP, IGF2BP3, PRRC2C, NAT10, HELQ, TFG,
MUL1, PHTF1, ZNF449, SP1, PKN2, ZKSCAN1, RBMS1, USP10, PSMB2, PIK3C2A, SACM1L, EHMT1, NR2C1, DIPK1A, ADIPOR1, NAF1, FRK, ZNF827, SEC24A, AUH, CSNK1A1, CCDC186, TMEM222, PNPT1, GNA13,
DHX15, SMARCD1, SLC16A3, NPAT, BCLAF1, ANKRD17, VAMP2, TXNDC11, OGA, KBTBD2, KRAS, ZSCAN25, TNRC6C, N4BP2L2, RRM1, CEP126, SLC16A6, KTN1, ZWILCH, SBNO1, PHF6, ZBTB37, MDGA2, UBE3C, DVL3,
PRDM2, MAP2K2, MTREX, APP, ATP13A3, TGFB2, FBXL3, PAPOLA, STS, BICRAL, SEPTIN7, EEF2, AKAP10, RBM10, ZNF460, AFF1, NUP54, NDRG3, LMBRD1, TAB2, SON, RALGAPB, SFPQ, NUCLEOLIN, CDK6,
IARS1, DDX39A, AKIRIN1, IDH3B, ATG5, PLEC, CALM1, DOCK10, MCFD2, DPY19L1, TCAF2C, FAM53C, DLG1, ZNF34, COMMD6, NONO, FHIP1A, NLGN1, HELZ, TPD52, GXYLT1, PITHD1, PLCG2, TOMM5, ANKRD44,
ACBD3, RNF167, SIDT2, CSTF1, GPI, FOXJ3, OTULIN, IRS1, LMNB1, IGSF3, NPTX1, RBM12, NR2C2, G3BP1, KDM4A, USPL1, TASOR, RAB5IF, SS18, SLC35E2B, CDC73, ZDHHC1, SNX3, GNB2, UBE2A,
CCNT1, FLG, TMOD2, JARID2, MLF2, ZNF268, PDIA4, CCNG2, RAPGEFL1, SETD2, SLC50A1, AP1G1, IRF2BP2, RC3H2, NSD3, CSNK1G1, KIAA1210, CEMIP2, SLC30A1, PLEKHB2

Targets supported by qCLASH (2):
PHLDA1 XPO6

microRNA: hsa-miR-628-5p
